Organism: Homo sapiens
Source: Harmonizome dataset HuGE Navigator Gene-Phenotype Associations
Set type: phenotype
Association: gene-phenotype associations by automated GWAS curation
Measurement: genetic association by text-mining

Genes (71):
- MC1R (melanocortin 1 receptor)
- NTRK2 (neurotrophic receptor tyrosine kinase 2)
- CHRNA3 (cholinergic receptor nicotinic alpha 3 subunit)
- WLS (Wnt ligand secretion mediator)
- NGF (nerve growth factor)
- HTR3E (5-hydroxytryptamine receptor 3E)
- GCH1 (GTP cyclohydrolase 1)
- GNAZ (G protein subunit alpha z)
- ANKK1 (ankyrin repeat and kinase domain containing 1)
- DRD3 (dopamine receptor D3)
- ADRA2A (adrenoceptor alpha 2A)
- DLG4 (discs large MAGUK scaffold protein 4)
- HINT1 (histidine triad nucleotide binding protein 1)
- GRIN2A (glutamate ionotropic receptor NMDA type subunit 2A)
- BDNF (brain derived neurotrophic factor)
- CYP3A5 (cytochrome P450 family 3 subfamily A member 5)
- ADRA1A (adrenoceptor alpha 1A)
- DRD2 (dopamine receptor D2)
- IL1B (interleukin 1 beta)
- CYP2D6 (cytochrome P450 family 2 subfamily D member 6 (gene/pseudogene))
- KPNA3 (karyopherin subunit alpha 3)
- HOMER1 (homer scaffold protein 1)
- GRM6 (glutamate metabotropic receptor 6)
- HTR3D (5-hydroxytryptamine receptor 3D)
- CRY1 (cryptochrome circadian regulator 1)
- HTR2A (5-hydroxytryptamine receptor 2A)
- ARRB2 (arrestin beta 2)
- HTR3A (5-hydroxytryptamine receptor 3A)
- PNOC (prepronociceptin)
- NCAM1 (neural cell adhesion molecule 1)
- CYP1A2 (cytochrome P450 family 1 subfamily A member 2)
- HTR1A (5-hydroxytryptamine receptor 1A)
- OPRM1 (opioid receptor mu 1)
- OPRD1 (opioid receptor delta 1)
- GRIN1 (glutamate ionotropic receptor NMDA type subunit 1)
- CYP2C9 (cytochrome P450 family 2 subfamily C member 9)
- PDYN (prodynorphin)
- ABCB1 (ATP binding cassette subfamily B member 1)
- TTC12 (tetratricopeptide repeat domain 12)
- GNB3 (G protein subunit beta 3)
- DRD1 (dopamine receptor D1)
- OPRL1 (opioid related nociceptin receptor 1)
- STAT6 (signal transducer and activator of transcription 6)
- MYOCD (myocardin)
- CYP3A4 (cytochrome P450 family 3 subfamily A member 4)
- HRH1 (histamine receptor H1)
- NR4A2 (nuclear receptor subfamily 4 group A member 2)
- ALDH5A1 (aldehyde dehydrogenase 5 family member A1)
- MANEA (mannosidase endo-alpha)
- CNR1 (cannabinoid receptor 1)
- GRM8 (glutamate metabotropic receptor 8)
- SLC6A4 (solute carrier family 6 member 4)
- SLC6A3 (solute carrier family 6 member 3)
- DRD4 (dopamine receptor D4)
- RGS17 (regulator of G protein signaling 17)
- GAL (galanin and GMAP prepropeptide)
- CYP2C19 (cytochrome P450 family 2 subfamily C member 19)
- COMT (catechol-O-methyltransferase)
- RGS20 (regulator of G protein signaling 20)
- KCNG2 (potassium voltage-gated channel modifier subfamily G member 2)
- DBH (dopamine beta-hydroxylase)
- CHRNA5 (cholinergic receptor nicotinic alpha 5 subunit)
- TACR1 (tachykinin receptor 1)
- UGT2B7 (UDP glucuronosyltransferase family 2 member B7)
- CYP2B6 (cytochrome P450 family 2 subfamily B member 6)
- NCK2 (NCK adaptor protein 2)
- KCNC1 (potassium voltage-gated channel subfamily C member 1)
- POMC (proopiomelanocortin)
- HTR3B (5-hydroxytryptamine receptor 3B)
- NTRK1 (neurotrophic receptor tyrosine kinase 1)
- OPRK1 (opioid receptor kappa 1)

Gene list: Opioid-Related Disorders
